GO term: positive regulation of natural killer cell proliferation
Species: Rattus norvegicus
Database: Gene Ontology annotations
Description: Any process that activates or increases the frequency, rate or extent of natural killer cell proliferation.
Identifier: GO:0032819
Synonyms: positive regulation of NK cell proliferation; up regulation of natural killer cell proliferation; up-regulation of natural killer cell proliferation; upregulation of natural killer cell proliferation
Parent terms: is a positive regulation of natural killer cell activation; is a regulation of natural killer cell proliferation; is a positive regulation of lymphocyte proliferation
Regulates: positively regulates natural killer cell proliferation
Aspect: biological process
Evidence codes: IDA direct assay; IEA electronic annotation; ISO sequence orthology

Genes annotated directly (5):
- Il12b (interleukin 12B): involved in, IEA; ISO
- Flt3lg (Fms related receptor tyrosine kinase 3 ligand): involved in, IDA PMID:16528542
- Il15 (interleukin 15): acts upstream of or within, ISO
- Il23a (interleukin 23 subunit alpha): involved in, IEA; ISO
- Stat5b (signal transducer and activator of transcription 5B): acts upstream of or within, ISO

Genes annotated directly: involved in, ISO (6):
Fcgr3a Il12a Il12rb1 Il12rb2 Il18 RT1-A2
